# regulation of proteasomal ubiquitin-dependent protein catabolic process

Organism: Homo sapiens
Source: Gene Ontology annotations
Aspect: biological process
Evidence codes: IBA biological aspect of ancestor; IDA direct assay; IEA electronic annotation; IMP mutant phenotype; ISS sequence or structural similarity

Any process that modulates the frequency, rate or extent of the breakdown of a protein or peptide by hydrolysis of its peptide bonds, initiated by the covalent attachment of ubiquitin, and mediated by the proteasome.

Genes annotated directly (13):
- ARAF (A-Raf proto-oncogene, serine/threonine kinase): involved in, IMP PMID:22609986
- COMMD1 (copper metabolism domain containing 1): involved in, IMP PMID:17183367; IBA
- DDA1 (DET1 and DDB1 associated 1): involved in, IEA
- DESI1 (desumoylating isopeptidase 1): involved in, IDA PMID:29666234; IBA
- FOXF2 (forkhead box F2): involved in, IDA PMID:29374064
- GLMN (glomulin): acts upstream of or within, IMP PMID:22405651 | involved in, IBA
- GNA12 (G protein subunit alpha 12): involved in, IMP PMID:22609986; IEA
- RAD23A (RAD23 nucleotide excision repair protein A): involved in, IDA PMID:12643283; IEA
- RAD23B (RAD23 nucleotide excision repair protein B): involved in, IDA PMID:19435460; IEA
- UBQLN4 (ubiquilin 4): involved in, IMP PMID:15280365; IDA PMID:27113755
- UFL1 (UFM1 specific ligase 1): acts upstream of or within, IMP PMID:20228063
- XPO1 (exportin 1): involved in, IDA PMID:29666234
- ZNF418 (zinc finger protein 418): involved in, ISS

Further genes annotated to more specific terms (114):
CCAR2, CDK2, CDC20B, RNF180, PARK7, CBX4, NUB1, TRIB1, N4BP1, TF, TAF9, HSP90AB1, PLK3, SET, HSPBP1, BAG6, PANO1, Homo sapiens (human) novel transcript, sense intronic to HMGA2, MAP1A, OGT, PAQR3, AXIN2, KAT2A, DET1, DNAJB2,
USP9X, MDM2, CSNK2A1, CEBPA, CBFA2T3, FHIT, CSNK2A2, RBX1, PSEN1, RACK1, SOCS5, NKD2, CSNK2B, KLHL40, PABIR3, USP38, EIF3H, NOP53, BAG5, PRKN, TRIM39, PLK1, RCHY1, HSPA1A, SMAD7,
GSK3B, RYBP, HSPA1B, USP7, USP5, CDC20, DAB2, DVL1, SIRT2, STUB1, CSNK1D, AKT1, LRRK2, MAPK9, PABIR2, RPL11, PIAS1, HAMP, HECTD1, PHF20L1, COP1, RFPL1, AXIN1, KEAP1, PABIR1,
USP26, BBS7, MTOR, WAC, SIRT1, TLK2, FBXW8, FBXO32, DDRGK1, SUMO2, TRIB3, CSNK1A1, TRIB2, TTC36, TAF1, CCDC6, GSK3A, CAMLG, UBXN1, ELOB, CSNK1E, VCP, SH3RF2, GIPC1, SIRT6,
ZER1, ZYG11B, STYX, GABARAP, ARHGAP5-AS1, STK33, HFE, PRICKLE1, PSMD10, CLU, FZR1, SUMO1, UCHL5, SOCS4

Identifier: GO:0032434
Parent terms: is a regulation of proteasomal protein catabolic process; is a regulation of ubiquitin-dependent protein catabolic process
Regulates: regulates proteasome-mediated ubiquitin-dependent protein catabolic process
Child terms with annotated genes: negative regulation of proteasomal ubiquitin-dependent protein catabolic process (41); positive regulation of proteasomal ubiquitin-dependent protein catabolic process (78); regulation of SCF-dependent proteasomal ubiquitin-dependent protein catabolic process (7); regulation of anaphase-promoting complex-dependent catabolic process (6)
